microRNA set: ATP6V0D2
Species: Homo sapiens
Database: miEAA, miRTarBase mature

microRNAs (13):
hsa-miR-1827, hsa-miR-1910-3p, hsa-miR-2467-3p, hsa-miR-335-5p, hsa-miR-4649-3p, hsa-miR-485-5p, hsa-miR-5690, hsa-miR-6511a-5p, hsa-miR-665, hsa-miR-6746-5p, hsa-miR-6771-5p, hsa-miR-6884-5p, hsa-miR-7160-5p
